Organism: Mus musculus
Source: Gene Ontology annotations
Aspect: biological process
Evidence codes: IDA direct assay; IEA electronic annotation; IMP mutant phenotype; ISO sequence orthology; ISS sequence or structural similarity

Genes annotated directly (9):
- Arl2 (ADP-ribosylation factor-like 2): involved in, ISS; IEA; ISO
- Morc3 (microrchidia 3): acts upstream of or within, ISO PMID:17332504
- Taf8 (TATA-box binding protein associated factor 8): involved in, ISO
- Arl2bp (ADP-ribosylation factor-like 2 binding protein): involved in, ISS; IEA; ISO
- Hnrnpu (heterogeneous nuclear ribonucleoprotein U): involved in, ISS; IEA; ISO
- Ciz1 (CDKN1A interacting zinc finger protein 1): acts upstream of or within, IMP PMID:20215406
- Pml (promyelocytic leukemia): acts upstream of or within, ISO PMID:17332504
- Nr5a1 (nuclear receptor subfamily 5, group A, member 1): acts upstream of or within, IDA PMID:12610109
- Grk2 (G protein-coupled receptor kinase 2): involved in, ISO

Genes annotated directly: involved in, IEA; ISO (6):
- Bbs4 (Bardet-Biedl syndrome 4)
- Pgr (progesterone receptor)
- Skp1 (S-phase kinase-associated protein 1)
- Supt7l (SPT7-like, STAGA complex gamma subunit)
- Taf3 (TATA-box binding protein associated factor 3)
- Topors (topoisomerase I binding, arginine/serine-rich)

Further genes annotated to more specific terms (12):
Bard1, Cdk5, Csprs, Fam76b, Hdac3, Park7, Rangap1, Sp100, Sun1, Sun2, Syne1, Txn1

GO term: maintenance of protein location in nucleus
Any process in which a protein is maintained in the nucleus and prevented from moving elsewhere. These include sequestration within the nucleus, protein stabilization to prevent transport elsewhere and the active retrieval of proteins that escape the nucleus.
Identifier: GO:0051457
Synonyms: maintenance of nuclear protein localization; maintenance of protein location in cell nucleus
Parent terms: is a maintenance of protein localization in organelle; part of protein localization to nucleus
Child terms with annotated genes: negative regulation of protein export from nucleus (9); nuclear matrix anchoring at nuclear membrane (3)
